Disease: autosomal recessive cutis laxa type IIIA
Species: Danio rerio
Database: Alliance of Genome Resources disease annotations
Description: A autosomal recessive cutis laxa type III that has material basis in homozygous mutation in the ALDH18A1 gene on chromosome 10q24.
Identifier: DOID:0070132
Synonyms: ALDH18A1-RELATED DE BARSY SYNDROME; ARCL3A; CUTIS LAXA-CORNEAL CLOUDING-OLIGOPHRENIA SYNDROME; DE BARSY SYNDROME A
Parent terms: is a autosomal recessive cutis laxa type III
Evidence codes: IEA electronic annotation

Associated genes (1):
- aldh18a1 (aldehyde dehydrogenase 18 family, member A1): implicated via orthology, IEA based on ALDH18A1 (Hsa)
